abnormal mitotic cell cycle regulation during cellular response to DNA double-strand break
Schizosaccharomyces pombe, PomBase single-locus phenotype annotations

A cellular response phenotype observed in the vegetative growth phase of the life cycle in which the regulation of the mitotic cell cycle in response to the presence of DNA double-strand breaks is abnormal.

Identifier: FYPO:0005400
Synonyms: abnormal cell cycle regulation during cellular response to DNA double-strand break; abnormal cell cycle regulation during cellular response to DNA double-strand break during mitotic cell cycle; abnormal mitotic cell cycle regulation during cellular response to DNA double-strand break during vegetative growth; abnormal mitotic cell cycle regulation in response to DNA double-strand break
Parent terms: is a abnormal regulation of mitotic cell cycle

Genes whose perturbation gives this phenotype (1):
- rad3 (ATR checkpoint kinase Rad3): rad3delta (deletion, microscopy) PMID:12628934
